# negative regulation of heterochromatin formation

Organism: Bos taurus
Source: Gene Ontology annotations
Aspect: biological process
Evidence codes: IEA electronic annotation

Any process that stops, prevents, or reduces the frequency, rate or extent of heterochromatin formation.

Genes annotated directly (3):
- ELANE (elastase, neutrophil expressed): involved in, IEA
- DYRK1A (dual specificity tyrosine phosphorylation regulated kinase 1A): involved in, IEA
- PADI4 (peptidyl arginine deiminase 4): involved in, IEA

Further genes annotated to more specific terms (4):
- DNMT3L (DNA methyltransferase 3 like)
- ERI2 (ERI1 exoribonuclease family member 2)
- ERI3 (ERI1 exoribonuclease family member 3)
- KMT2A (lysine methyltransferase 2A)

Identifier: GO:0031452
Synonyms: chromatin decompaction; chromatin decondensation; down regulation of heterochromatin formation; down-regulation of heterochromatin formation; downregulation of heterochromatin formation; negative regulation of heterochromatin assembly
Parent terms: is a positive regulation of gene expression; is a regulation of heterochromatin formation; is a negative regulation of heterochromatin organization
Regulates: negatively regulates heterochromatin formation
Child terms with annotated genes: negative regulation of regulatory ncRNA-mediated heterochromatin formation (2); negative regulation of DNA methylation-dependent heterochromatin formation (2)
